microRNA set: NADH oxidation (GO:0006116)
Species: Homo sapiens
Database: miEAA, GO Annotations indirect mature

microRNAs (19):
hsa-miR-103a-3p, hsa-miR-124-3p, hsa-miR-142-3p, hsa-miR-181a-5p, hsa-miR-18a-3p, hsa-miR-18b-3p, hsa-miR-21-5p, hsa-miR-210-3p, hsa-miR-3157-3p, hsa-miR-3162-3p, hsa-miR-361-3p, hsa-miR-378a-3p, hsa-miR-4757-5p, hsa-miR-5088-3p, hsa-miR-515-5p, hsa-miR-519e-5p, hsa-miR-6744-3p, hsa-miR-6752-3p, hsa-miR-6793-3p
